Organism: Homo sapiens
Source: Enrichr library PhenGenI Association 2021
Set type: genes mapped to variants associated with a trait
Resource: https://www.ncbi.nlm.nih.gov/gap/phegeni

Genes (859):
ABCA13, ABCC4, ABCG1, ABHD12B, ABLIM1, ACKR3, ACTBP8, ADAM19, ADAMTSL1, ADARB1, ADARB2, ADCY8, ADCYAP1, ADGRG6, ADGRL4, ADRA1D, AGBL4, AGER, AGXT, AHCYP3, AIMP1P2, AKAIN1, AKAP6, AKR1B1P2, ALDH1A1,
ANAPC13, ANKRD2, ANKRD44, ANKRD7, ANXA2P3, APC, APOOL, ARAP2, ARB2A, ARHGEF38, ARL2BPP1, ARL2BPP6, ARMC2, ARMCX2, ARMH4, ARRDC2, ARSJ, ASB1, ASXL3, ATG4C, ATG5, ATOX1, ATP10B, ATP12A, ATP5MC1P8,
ATP5MFP1, ATRNL1, ATXN7, ATXN8OS, AUH, BEND7, BMP6, BNIP3, BORCS5, BRD10, BRINP1, BRINP3, BTBD16, BTF3P13, BTF3P7, BTG3, BTRC, C10orf90, C11orf87, C12orf42, C15orf32, C16orf82, C21orf91-OT1, C2CD2, C6orf118,
C8orf34, CA8, CACNA1E, CACYBPP2, CADM1, CADM2, CALM2P1, CALN1, CAMK2D, CASC15, CASC17, CASC2, CASP6, CAST, CBLN2, CCDC174, CCDC38, CCDC59, CCDC71L, CCDC91, CCL18, CCL23, CCNG1, CCT7, CD2AP,
CD55, CDC123, CDC42EP3, CDC50B, CDH11, CDH13, CDH18, CDRT4, CEACAM21, CENPC, CENPP, CFAP53P1, CFAP61, CFDP1, CHRM3, CHRNA3, CHRNA5, CHST8, CLCA1, CLCN1, CLDN14, CLMAT3, CLNS1AP1, CLOCK, CLSTN2,
CMKLR1, CNGB1, CNIH3, CNTN3, CNTN5, CNTNAP2, CNTNAP5, COL1A2, COL6A5, COP1, COPS8, COX6B1P7, CR2, CRACD, CRADD, CREB5, CRNKL1, CRPPA, CRPPA-AS1, CRYBG2, CSMD1, CSNK1A1L, CTHRC1, CTSC, CYB5AP5,
CYYR1, CYYR1-AS1, DAAM2, DAB2, DCAF13, DCAF8L1, DCDC2, DCK, DCLRE1A, DDX1, DDX11-AS1, DENND5B, DGKB, DGKH, DIPK2A, DLEU7, DLG1, DLGAP1-AS5, DMAC1, DNAH6, DNAJC19P9, DNMT3AP1, DNMT3B, DOCK1, DOCK4,
DPP10, DPPA2P3, DSCAM, DUSP14, DUSP4, DYNLRB2, ECM2, EDIL3, EEF1A1P20, EEF1A1P26, EFEMP1, EFHC1, EFR3A, EGFR, EIF2S2P7, EIF4ENIF1, ELAC2, ELOCP18, EMX2, EMX2OS, EN1, EPHB1, ERCC6L2-AS1, ESRRB, ETAA1,
EYA2, FABP4, FAM13A, FAM174A, FAM220A, FAM47A, FAM8A6P, FAT1P1, FBXL7, FBXO15, FBXO38, FBXW11P1, FCHO2, FEZ2, FGD3, FGD4, FGF20, FGF9, FHIT, FIBIN, FICD, FKBP1C, FLJ13224, FLJ33581, FLJ43879,
FMNL3, FOCAD, FOLR1P1, FOLR3P1, FOXN3, FRMD4A, FTH1P11, FTLP3, FUT9, FYB1, GABARAPL1, GABRG1, GAPDHP53, GAPDHP68, GATA2, GCK, GCM1, GDAP2, GEMIN5, GFRA2, GHR, GK4P, GLIS3, GLRX3, GLULP5,
GLYATL1, GLYATL1P2, GM2AP1, GNB1, GNB1L, GNPATP, GOT2P1, GPRIN3, GRIN2A, GRM1, GRPEL2P1, GSTCD, GSTO2, GTF3AP5, GTF3AP6, GUSBP7, GVINP1, GYG1P2, GYPA, HCG26P2, HCG26P3, HCG4B, HCG4P11, HCG4P4, HCG4P7,
HDAC4, HHIP-AS1, HIVEP2, HLA-A, HLA-DQB1, HLA-K, HLA-U, HMCN1, HMGB1P20, HMGB3P16, HMGN1P19, HMGN2P13, HNF4G, HNRNPA1P11, HNRNPA1P20, HNRNPA1P31, HNRNPA1P46, HNRNPA3P13, HNRNPA3P5, HNRNPKP2, HNRNPLL, HNRNPR, HPCAL4, HS3ST3A1, HS6ST1,
HSF2, HSPD1P9, HSPE1P16, HTR4, HTR5A, HYKK, IARS1, ID4, IFNG-AS1, IGF1R, IGSF1, IL36G, IL37, IL6R, IMMP2L, IMPDH1P3, IMPDH1P4, INSIG1, INSIG2, INSYN1, INTS12, IPO8, ITGA1, ITGB3, ITPR1,
JAKMIP1, JAKMIP3, JAM2, KAZN, KCNE2, KCNF1, KCNH3, KCNH7, KCNIP4, KCNJ6, KCNN2, KCNQ5, KHDRBS2, KIF1A, KLHL22, KLRD1, KLRG2, KLRK1-AS1, KRT18P51, KRT8P21, KYAT3, LAMA1, LARP7P4, LDLRAD3, LEF1-AS1,
LEPR, LGMNP1, LINC00240, LINC00310, LINC00424, LINC00458, LINC00466, LINC00469, LINC00526, LINC00536, LINC00547, LINC00571, LINC00648, LINC00667, LINC00702, LINC00708, LINC00709, LINC00824, LINC00871, LINC00898, LINC00906, LINC00930, LINC00977, LINC01010, LINC01091,
LINC01102, LINC01111, LINC01179, LINC01194, LINC01350, LINC01492, LINC02113, LINC02906, LINC02914, LINGO2, LIPF, LIPM, LMBR1, LMX1A, LOC100132731, LOC100506272, LOC100507073, LOC100507346, LOC101926982, LOC101927078, LOC101927483, LOC101927874, LOC101927954, LOC101927973, LOC101928627,
LOC101928817, LOC101928851, LOC101928909, LOC101928989, LOC101929447, LOC101929475, LOC101929529, LOC101929558, LOC102546294, LOC151121, LOC284294, LOC285692, LOC285768, LOC400794, LOC644919, LOC728755, LRMDA, LRP1, LRRC49, LRRC9, LRRTM4, LYPLAL1, M1AP, MAF, MAGEC1,
MAGEC2, MAP10, MAP3K13, MAP9, MARCHF1, MARCHF5, MARCKSP1, MARK2P16, MARK2P9, MAST2, MC4R, MCC, MCUB, MECOM, MEMO1P2, MFAP2, MGC12916, MICB, MICF, MIR1202, MIR1249, MIR1255B1, MIR1297, MIR1302-7, MIR3201,
MIR3672, MIR378C, MIR3924, MIR4262, MIR4300, MIR4472-1, MIR4483, MIR4532, MIR4644, MIR4668, MIR4719, MIR4742, MIR4788, MIR4790, MIR4801, MIR548AE1, MIR548AG1, MIR548AV, MIR548H4, MIR548X2, MIR606, MIR6078, MIR6134, MIR6870, MIR7160,
MIR7702, MIR8084, MIR924HG, MMP15, MOB3B, MON1B, MOXD1, MPDZ, MRPL49P2, MRPL50P1, MRPL51P1, MRPL57P6, MRPS24, MRPS35P1, MRPS36P1, MSANTD3, MSC, MTCL1, MTCL1P1, MTCO3P1, MTHFD1L, MTHFD2P6, MTND4P13, MTND5P8, MTPN,
MTUS2, MUSK, MYL4, MYO16, MYO5B, MYOM1, NCR3, NEDD4L, NFIA-AS2, NFYAP1, NHLRC2, NID2, NIFKP2, NMTRV-TAC1-1, NOL8P1, NOM1, NOTO, NOVA1, NPAS3, NPM1P41, NPM1P5, NPY2R, NR2C2, NRAP, NRG3,
NRXN1, NRXN3, NTM, NUF2, NXT1, OBI1-AS1, OLFM4, OPA1-AS1, OPCML, OR11N1P, OR12D3, OR7K1P, OSBPL6, OTOL1, OXR1, P2RY1, PABPC4L, PALD1, PARD3, PAX3, PBRM1, PCA3, PCDH10, PCDH18, PCDH19,
PCDH8, PCNX4, PDCL3P1, PDE10A, PDE4B, PDGFD, PDIA6, PDZD2, PDZD8, PGBD3P1, PGBD3P2, PHEX, PIRAT1, PITPNC1, PKN2, PKN2-AS1, PLAUR, PLEKHD1, PLSCR5, PMEPA1, PNPT1, POLR2CP1, POM121L13P, PON1, PPHLN1,
PPIAP14, PPIF, PPP1R14C, PPP1R2C, PRDM1, PRDM16, PRDX1P1, PRKDC, PROM1, PRPF38AP1, PRPF40B, PRSS35, PRUNE2, PSMA4, PSMA7P1, PSMB1, PSMC1P3, PTCH1, PTCHD1, PTPRD, PUS7P1, QKI, RAB11FIP2, RAB11FIP5, RAC1,
RAC1P1, RAC1P5, RARB, RBFOX1, RBMX2P4, RCSD1, RETSAT, RGS18, RGS3, RHBDD1, RHOBTB3, RIMS1, RNA5SP103, RNA5SP144, RNA5SP170, RNA5SP225, RNA5SP299, RNA5SP347, RNA5SP349, RNA5SP356, RNA5SP357, RNA5SP358, RNA5SP374, RNA5SP478, RNA5SP62,
RNA5SP73, RNA5SP93, RNGTT, RNU4-7P, RNU5E-7P, RNU6-67P, RNU6-72P, RNU6-8, RNY4P18, RNY4P22, RNY5P4, RPA2P2, RPH3A, RPL12P40, RPL17P33, RPL17P37, RPL18P1, RPL21P2, RPL21P36, RPL21P71, RPL21P75, RPL21P94, RPL21P99, RPL23AP42, RPL23P11,
RPL26P21, RPL28P3, RPL29P6, RPL31P12, RPL31P31, RPL34P25, RPL34P26, RPL36AP26, RPL36AP35, RPL36P14, RPL37P4, RPL38, RPL38P1, RPL3P4, RPL3P8, RPL6P14, RPL6P25, RPL6P5, RPL7AP40, RPL9P19, RPLP0P6, RPS10P31, RPS12P24, RPS15AP34, RPS17P12,
RPS18P12, RPS18P13, RPS23P2, RPS23P3, RPS23P5, RPS26P13, RPS27AP16, RPS27P22, RPS28P7, RPS3AP49, RPS6KA2, RPS6P20, RPS6P21, RPSAP20, RPSAP34, RREB1, RSU1, SALL4P7, SAMD4A, SAMSN1-AS1, SAXO4, SDHAF2, SEC63P2, SEMA5A, SEMA7A,
SEPTIN7, SEPTIN7P3, SEPTIN9, SERINC1, SEZ6L, SFXN4, SGCEP1, SHOC1, SIGLEC10, SIGLEC8, SIX6, SLC16A7, SLC18A2, SLC24A3, SLC25A1P5, SLC25A32, SLC27A6, SLC35F4, SLC38A6, SLC44A1, SLC4A4, SLC5A12, SLC6A11, SLC6A15, SLC6A6P1,
SLITRK6, SMARCA2, SMLR1, SMYD5, SNRPD2P1, SNRPN, SNTG1, SNX9, SOBP, SOCS2, SOSTDC1, SOX30, SOX5, SPANXN4, SPATA13, SPATA9, SPCS3, SPOCK3, SPRY2, SPTSSB, SRIP1, SRP72, SRRM4, ST13P1, ST13P17,
ST8SIA2, STAB2, STIM2, STMN4, SUCLA2P2, SUDS3, SUSD1, SYK, SYT1, SYT6, SYT9, TAC1, TADA2A, TBC1D21, TBCAP1, TBCK, TBX5, TCIM, TCP1P3, TEKT3, TENM2, TENM3, TENM4, TENT5C, TET2,
TFDP1P1, TGFB2, THAP12P9, THBS4, THSD4, THSD7A, TIAM1, TINAG, TLN2, TMBIM6, TMED3, TMEM132B, TMEM171, TMEM178A, TMEM182, TMEM196, TMEM200A, TMEM235, TMEM97P2, TNFRSF21, TNFSF18, TNMD, TNS1, TOMM22P6, TPO,
TPT1P13, TPT1P9, TRAPPC2P2, TRI-TAT2-2, TRIM36, TRIM60P13, TRIM71, TRIO, TRPC4, TRPM7, TRPS1, TSHR, TSHZ3, TSN, TSPAN11, TSPAN5, TTC4P1, TTC7B, UBBP1, UBE2DNL, UBL5P1, UFM1, UGCG, UMAD1, UQCRFS1P3,
UQCRHP1, URGCP-MRPS24, VEGFC, VENTXP7, VIT, VN1R12P, VN1R13P, VN1R23P, VN1R57P, VRK2, WBP2P1, WHRN, WWOX, XIRP2, YES1, YPEL2, ZBTB38, ZDHHC20P1, ZFP57, ZFYVE28, ZKSCAN3, ZKSCAN4, ZMAT4, ZMIZ1, ZNF236,
ZNF277, ZNF536, ZNF568, ZNF608, ZNF618, ZNF829, ZSWIM5P3, ZW10, ZWINT

Set: Respiratory Function Tests
